Organism: Homo sapiens
Source: CellMarker 2.0
Tissue: Lung
Condition: normal

Marker genes (18):
- ACKR5 (atypical chemokine receptor 5): experiment (PMID 34030460)
- CD24 (CD24 molecule): experiment (PMID 32497778)
- CD38 (CD38 molecule): experiment (PMID 32497778)
- FLT4 (fms related receptor tyrosine kinase 4): experiment (PMID 34030460)
- HOPX (HOP homeobox): experiment (PMID 32112047)
- HOXD3 (homeobox D3): experiment (PMID 34030460)
- KDR (kinase insert domain receptor): experiment (PMID 34030460)
- KLGR1: experiment (PMID 32112047)
- LYVE1 (lymphatic vessel endothelial hyaluronan receptor 1): experiment (PMID 34030460)
- NCR3 (natural cytotoxicity triggering receptor 3): experiment (PMID 32112047)
- NKG7 (natural killer cell granule protein 7): experiment (PMID 32112047)
- NR2F1 (nuclear receptor subfamily 2 group F member 1): experiment (PMID 34030460)
- NR2F2 (nuclear receptor subfamily 2 group F member 2): experiment (PMID 34030460)
- PDPN (podoplanin): experiment (PMID 34030460)
- PROX1 (prospero homeobox 1): experiment (PMID 34030460)
- TBX1 (T-box transcription factor 1): experiment (PMID 34030460)
- TEK (TEK receptor tyrosine kinase): experiment (PMID 34030460)
- ZBTB16 (zinc finger and BTB domain containing 16): reported as PLZF; experiment (PMID 32112047)

Cell type: Lymphocyte, Lung
Cell Ontology: CL:0000542
Papers: IL-17 production by tissue-resident Mucosal-associated invariant (MAI) T cells is locally induced in children with pneumonia. Mucosal immunology 2020 (PMID 32112047) | A pharmacological interactome between COVID-19 patient samples and human sensory neurons reveals potential drivers of neurogenic pulmonary dysfunction. Brain, behavior, and immunity 2020 (PMID 32497778) | Integrated Single-Cell Atlas of Endothelial Cells of the Human Lung. Circulation 2021 (PMID 34030460)
